# PKCB iso2/Prkcb

Organism: Mus musculus
Source: PTMsigDB
Category: kinase substrate sites curated by PhosphoSitePlus

Substrates and sites (3):
- Irs2 (insulin receptor substrate 2): S303; S675
- Tnni3 (troponin I, cardiac 3): S45; S23; T144; S43; S24
- Prkcb (protein kinase C, beta): S660
